# Hematocrit increased

Organism: Homo sapiens
Source: DisGeNET, all sources
Class: Finding

Score 0.1 to 0.3 (7):
- EPAS1 (endothelial PAS domain protein 1)
- EPO (erythropoietin)
- JAK2 (Janus kinase 2)
- SLC35A2 (solute carrier family 35 member A2)
- VHL (von Hippel-Lindau tumor suppressor)
- SH2B3 (SH2B adaptor protein 3)
- EGLN1 (egl-9 family hypoxia inducible factor 1)

UMLS: C0239935
